hypertension and brachydactyly syndrome
Homo sapiens, Rat Genome Database disease ontology annotations

A syndrome characterized by brachydactyly type E, severe salt-independent but age-dependent hypertension, an increased fibroblast growth rate, neurovascular contact at the rostral-ventrolateral medulla, altered baroreflex blood pressure regulation, and increased risk of stroke when untreated that has material basis in heterozygous mutation in PDE3A on 12p12.2.

Identifier: DOID:0111247
Synonyms: Bilginturan brachydactyly; Bilginturan syndrome; BRACHYDACTYLY-ARTERIAL HYPERTENSION SYNDROME; brachydactyly type E with short stature and hypertension; brachydactyly with hypertension; HTNB
Parent terms: is a brachydactyly; is a autosomal dominant disease; is a hypertension; is a syndrome
Evidence codes: EXP inferred from experiment; IAGP association of genotype and phenotype

Genes annotated directly (1):
- PDE3A (phosphodiesterase 3A): EXP from CTD PMID:25961942; IAGP from ClinVar; IAGP from OMIM; 3 more
